Kinase: CSNK2A2 (casein kinase 2 alpha 2)
Species: Homo sapiens
Database: KEA3, STRING.bind library
Content: physical partners from STRING

Interacting proteins (103):
A1BG-AS1 ARAF ARK2N ATXN3 AUTS2 BRAF BRD2 CBFB CDC37 CDK11A CDK11B CDK16 CHD1 CSNK2A1 CSNK2A3 CSNK2B CTR9 DCAF7 DDX54 DHX15 DHX32 DHX33 DHX37 DQX1 DVL1
DVL2 DVL3 EIF3B EIF3J FBRS FBRSL1 FCF1 GPATCH2 GRIN2B GTPBP4 HADHA HAGHL HEATR1 HIRIP3 IKZF1 IMP3 IMP4 KMT2A KRR1 KSR1 KSR2 L1CAM LRIT1 LRIT3 MPHOSPH10
MTOR NIFK NKAP NKAPD1 NOL6 NOP53 NRAS PBK PCGF3 PCGF5 PDCD11 PLRG1 PNO1 PPCDC PPP2R1A PPP2R1B PRMT1 PRP4K PTPRC PWP2 RAF1 RING1 RNF111 RNF2 RPS9
RRP1B RRP36 RRP7A RUNX1 RYBP SAP30BP SQSTM1 SRC SSRP1 SUPT16H SURF6 TBL3 TCOF1 UTP11 UTP14A UTP14C UTP15 UTP18 UTP4 UTP6 WDR3 WDR36 WDR43 WDR46 WDR75
YAF2 YES1 ZNF687
